Phenotype: abolished polynucleotide 5'-phosphatase activity
Species: Schizosaccharomyces pombe
Database: PomBase single-locus phenotype annotations
Description: A molecular function phenotype in which polynucleotide 5'-phosphatase activity is absent.
Identifier: FYPO:0004299
Synonyms: polynucleotide 5'-phosphatase activity abolished
Parent terms: is a abolished catalytic activity; is a abnormal polynucleotide 5'-phosphatase activity

Genes whose perturbation gives this phenotype (1):
- pct1 (RNA 5'-triphosphatase): pct1-E260A (amino_acid_mutation, Not assayed or wild type, Enzyme assay data) PMID:11139608; pct1-E80A (amino_acid_mutation, Not assayed or wild type, Enzyme assay data) PMID:11139608; pct1-E78A (amino_acid_mutation, Not assayed or wild type, Enzyme assay data) PMID:11139608
